Organism: Homo sapiens
Source: Harmonizome dataset DISEASES Text-mining Gene-Disease Association Evidence Scores
Set type: disease
Association: gene-disease associations from automated text-mining of biomedical literature
Measurement: association by text-mining

Genes (43):
LDLR, PCSK9, APOB, COG2, LDLRAP1, HMGCR, LPA, MTTP, APOE, LPL, CETP, APOA1, LIPC, LINC00207, VLDLR, LIN7A, INSIG1, LCAT, ABCA2, C1QBP, NPC1, CTRL, NPC1L1, HRG, SLC67A1,
CHD1L, APOBEC3G, FGB, SCNN1A, LSS, ECI1, APOC3, USF2, APOA4, PKLR, PON2, TNFRSF14, SREBF2, ABCA1, CANX, PKM, ERN1, CYP7A1

Gene set: familial hypercholesterolemia
A familial hyperlipidemia characterized by very high levels of low-density lipoprotein (LDL) and early cardiovascular disease. (Human Disease Ontology, DOID_13810)
